Organism: Xenopus laevis
Source: Alliance of Genome Resources disease annotations
Evidence codes: IEA electronic annotation

Associated genes (53):
- apoe.L (apolipoprotein E L homeolog): implicated via orthology, IEA based on APOE (Hsa)
- apoe.S (apolipoprotein E S homeolog): implicated via orthology, IEA based on APOE (Hsa)
- bdnf.L (brain-derived neurotrophic factor L homeolog): marker via orthology, IEA based on BDNF (Hsa)
- bdnf.S (brain-derived neurotrophic factor S homeolog): marker via orthology, IEA based on BDNF (Hsa)
- ca1.L (carbonic anhydrase I L homeolog): implicated via orthology, IEA based on CA1 (Hsa)
- ca2.L (carbonic anhydrase 2 L homeolog): implicated via orthology, IEA based on CA2 (Hsa)
- ca2.S (carbonic anhydrase 2 S homeolog): implicated via orthology, IEA based on CA2 (Hsa)
- cast.L (calpastatin L homeolog): implicated via orthology, IEA based on CAST (Hsa)
- cast.S (calpastatin S homeolog): implicated via orthology, IEA based on CAST (Hsa)
- cd40lg.L: marker via orthology, IEA based on CD40LG (Hsa)
- cd40lg.S: marker via orthology, IEA based on CD40LG (Hsa)
- crp.2.L (C-reactive protein, pentraxin-related, gene 2 L homeolog): marker via orthology, IEA based on CRP (Hsa)
- crp.2.S (C-reactive protein, pentraxin-related, gene 2 S homeolog): marker via orthology, IEA based on CRP (Hsa)
- crp.4.L (C-reactive protein, pentraxin-related, gene 4 L homeolog): marker via orthology, IEA based on CRP (Hsa)
- crp.L (C-reactive protein, pentraxin-related L homeolog): marker via orthology, IEA based on CRP (Hsa)
- ctla4.L (cytotoxic T-lymphocyte associated protein 4 L homeolog): implicated via orthology, IEA based on CTLA4 (Hsa) | marker via orthology, IEA based on CTLA4 (Hsa)
- ctla4.S (cytotoxic T-lymphocyte associated protein 4 S homeolog): marker via orthology, IEA based on CTLA4 (Hsa) | implicated via orthology, IEA based on CTLA4 (Hsa)
- cyp1a1.L (cytochrome P450 family 1 subfamily A member 1 L homeolog): implicated via orthology, IEA based on CYP1A1 (Hsa)
- cyp1a1.S (cytochrome P450 family 1 subfamily A member 1 S homeolog): implicated via orthology, IEA based on CYP1A1 (Hsa)
- fas.S (Fas cell surface death receptor S homeolog): marker via orthology, IEA based on FAS (Hsa)
- gdnf.L (glial cell derived neurotrophic factor L homeolog): marker via orthology, IEA based on GDNF (Hsa)
- gdnf.S (glial cell derived neurotrophic factor S homeolog): marker via orthology, IEA based on GDNF (Hsa)
- hnrnph1.L (heterogeneous nuclear ribonucleoprotein H1 L homeolog): implicated via orthology, IEA based on HNRNPH1 (Hsa)
- hnrnph1.S (heterogeneous nuclear ribonucleoprotein H1 S homeolog): implicated via orthology, IEA based on HNRNPH1 (Hsa)
- ifng.L (interferon gamma L homeolog): marker via orthology, IEA based on IFNG (Hsa)
- ifng.S (interferon gamma S homeolog): marker via orthology, IEA based on IFNG (Hsa)
- il10.L (interleukin 10 L homeolog): implicated via orthology, IEA based on IL10 (Hsa)
- il10.S (interleukin 10 S homeolog): implicated via orthology, IEA based on IL10 (Hsa)
- il18.L (interleukin 18 gene 1 L homeolog): marker via orthology, IEA based on IL18 (Hsa)
- il18.S (interleukin 18 gene 1 S homeolog): marker via orthology, IEA based on IL18 (Hsa)
- il6.L (interleukin 6 L homeolog): marker via orthology, IEA based on IL6 (Hsa) | implicated via orthology, IEA based on IL6 (Hsa)
- il6.S (interleukin 6 S homeolog): marker via orthology, IEA based on IL6 (Hsa) | implicated via orthology, IEA based on IL6 (Hsa)
- lta.L (lymphotoxin alpha L homeolog): implicated via orthology, IEA based on LTA (Hsa) | marker via orthology, IEA based on LTA (Hsa)
- lta.S (lymphotoxin alpha S homeolog): implicated via orthology, IEA based on LTA (Hsa) | marker via orthology, IEA based on LTA (Hsa)
- mmp3.L (matrix metallopeptidase 3 L homeolog): marker via orthology, IEA based on MMP3 (Hsa)
- mmp9.2.L (matrix metallopeptidase 9 gene 2 L homeolog): marker via orthology, IEA based on MMP9 (Hsa)
- mmp9.2.S (matrix metallopeptidase 9 gene 2 S homeolog): marker via orthology, IEA based on MMP9 (Hsa)
- mmp9.S (matrix metallopeptidase 9 gene 1 S homeolog): marker via orthology, IEA based on MMP9 (Hsa)
- muc5ac.L (mucin 5AC, oligomeric mucus/gel-forming L homeolog): marker via orthology, IEA based on MUC5AC (Hsa)
- muc5ac.S (mucin 5AC, oligomeric mucus/gel-forming S homeolog): marker via orthology, IEA based on MUC5AC (Hsa)
- nefl.L (neurofilament light chain L homeolog): marker via orthology, IEA based on NEFL (Hsa)
- nefl.S (neurofilament light chain S homeolog): marker via orthology, IEA based on NEFL (Hsa)
- ptpn22.L (protein tyrosine phosphatase non-receptor type 22 L homeolog): implicated via orthology, IEA based on PTPN22 (Hsa)
- selp.L (selectin P L homeolog): marker via orthology, IEA based on SELP (Hsa)
- selp.S (selectin P S homeolog): marker via orthology, IEA based on SELP (Hsa)
- stat4.L (signal transducer and activator of transcription 4 L homeolog): implicated via orthology, IEA based on STAT4 (Hsa)
- tnf.L (tumor necrosis factor L homeolog): implicated via orthology, IEA based on TNF (Hsa)
- tnf.S (tumor necrosis factor S homeolog): implicated via orthology, IEA based on TNF (Hsa)
- txlna.L (taxilin alpha L homeolog): implicated via orthology, IEA based on TXLNA (Hsa)
- txlna.S (taxilin alpha S homeolog): implicated via orthology, IEA based on TXLNA (Hsa)
- vim.2.L (vimentin, gene 2 L homeolog): implicated via orthology, IEA based on VIM (Hsa)
- vim.L (vimentin L homeolog): implicated via orthology, IEA based on VIM (Hsa)
- vim.S (vimentin S homeolog): implicated via orthology, IEA based on VIM (Hsa)

Disease: Sjogren's syndrome
An autoimmune disease that involves attack of immune cells which destroy the exocrine glands that produce tears and saliva.
Identifier: DOID:12894
Synonyms: Sicca Syndrome; Sjogren Syndrome; Sjögren syndrome; xerodermosteosis
Parent terms: is a autoimmune disease of exocrine system; is a dry eye syndrome; is a rheumatoid arthritis; is a Xerostomia
